Pathway: Dicumarol Action Pathway
Species: Homo sapiens
Database: PathWhiz, Enrichment Map gene sets
Identifier: PW000313

Genes (20):
F9, F3, PLAT, COL1A1, F10, F5, FGA, F11, F2, VKORC1, FGB, F13B, FGG, PLG, F13A1, F12, F8, GGCX, KLKB1, F7
